autophagy of mitochondrion
Saccharomyces cerevisiae S288C, Gene Ontology annotations

The autophagic process in which mitochondria are delivered to a type of vacuole and degraded in response to changing cellular conditions.

Identifier: GO:0000422
Parent terms: is a autophagy
Child terms with annotated genes: mitophagy (23)
Aspect: biological process
Evidence codes: IBA biological aspect of ancestor; IEA electronic annotation; IMP mutant phenotype

Genes annotated directly (30):
- AIM26 (Aim26p): involved in, IMP PMID:19793921
- ATG1 (serine/threonine protein kinase ATG1): involved in, IMP PMID:19793921
- ATG10 (E2-like conjugating enzyme): involved in, IMP PMID:19793921
- ATG11 (autophagy protein ATG11): involved in, IMP PMID:19793921; IBA
- ATG12 (Atg12p): involved in, IMP PMID:19793921; IBA
- ATG13 (serine/threonine protein kinase regulatory subunit ATG13): involved in, IMP PMID:19793921; IEA
- ATG16 (Atg16p): involved in, IMP PMID:19793921
- ATG17 (protein kinase regulatory subunit ATG17): involved in, IMP PMID:19793921
- ATG2 (Atg2p): involved in, IMP PMID:19793921; IBA
- ATG20 (Atg20p): involved in, IMP PMID:19793921
- ATG21 (Atg21p): involved in, IMP PMID:19793921; IBA
- ATG29 (Atg29p): involved in, IMP PMID:19793921
- ATG3 (Atg3p): involved in, IMP PMID:19793921; IBA
- ATG31 (Atg31p): involved in, IMP PMID:19793921
- ATG32 (mitophagy protein ATG32): involved in, IMP PMID:19619494; IMP PMID:19619495
- ATG33 (Atg33p): involved in, IMP PMID:19793921; IBA
- ATG4 (cysteine protease ATG4): involved in, IMP PMID:19793921
- ATG41 (Atg41p): involved in, IMP PMID:19793921
- ATG7 (Atg7p): involved in, IMP PMID:19793921
- ATG8 (ubiquitin-like protein ATG8): involved in, IMP PMID:19793921
- CDC14 (phosphoprotein phosphatase CDC14): involved in, IMP PMID:29694832
- DCK1 (guanine nucleotide exchange factor DCK1): involved in, IMP PMID:25598154
- LMO1 (Lmo1p): involved in, IMP PMID:25598154
- PTC6 (type 2C protein phosphatase PTC6): involved in, IMP PMID:17166847
- RTG3 (Rtg3p): involved in, IMP PMID:19840933
- SNX4 (Snx4p): involved in, IMP PMID:19793921
- STT4 (1-phosphatidylinositol 4-kinase STT4): involved in, IMP PMID:22977244
- UTH1 (SUN family protein UTH1): involved in, IMP PMID:15247238
- YIL165C (uncharacterized protein): involved in, IMP PMID:19793921
- YOR019W (uncharacterized protein): involved in, IMP PMID:19793921

Genes annotated directly: involved in, IBA (4):
ATG18, FUN14, HSV2, SCM4

Further genes annotated to more specific terms (16):
ATG36 ATG44 ATG5 ATG9 BXI1 DNM1 EGD1 GET1 GET2 MFI2 NUC1 PEP1 PHB1 PHB2 VPS30 WHI2
